Organism: Mus musculus
Source: Mouse Genome Informatics, Mammalian Phenotype annotations of single-gene genotypes

Genes whose perturbation gives this phenotype (84):
- B3gnt5 (UDP-GlcNAc:betaGal beta-1,3-N-acetylglucosaminyltransferase 5): B3gnt5<tm1Nari>/B3gnt5<tm1Nari> PMID:20547865
- Bcl2l11 (BCL2 like 11): Bcl2l11<tm1.1Ast>/Bcl2l11<tm1.1Ast> PMID:10576740; Bcl2l11<tm1.1Ast>/Bcl2l11<+> PMID:10576740
- Btk (Bruton agammaglobulinemia tyrosine kinase): Btk<vila>/Btk<vila>
- Btn2a2 (butyrophilin, subfamily 2, member A2): Btn2a2<tm1.2Wrth>/Btn2a2<tm1.2Wrth> PMID:26809444
- C1qtnf3 (C1q and tumor necrosis factor related protein 3): C1qtnf3<tm1Yiw>/C1qtnf3<tm1Yiw> PMID:24269820
- C1qtnf6 (C1q and tumor necrosis factor related protein 6): C1qtnf6<tm1Yiw>/C1qtnf6<tm1Yiw> PMID:26404464
- C9orf72 (C9orf72, member of C9orf72-SMCR8 complex): C9orf72<tm1.1Eggn>/C9orf72<tm1.1Eggn> PMID:27412785; C9orf72<tm1.1Eggn>/C9orf72<+> PMID:27412785
- Ccl2 (C-C motif chemokine ligand 2): Ccl2<tm1Rol>/Ccl2<tm1Rol> PMID:14566334
- Ccl28 (C-C motif chemokine ligand 28): Ccl28<tm1Takna>/Ccl28<tm1Takna> PMID:29237777
- Ccr2 (C-C motif chemokine receptor 2): Ccr2<tm1Mae>/Ccr2<tm1Mae> PMID:14566334
- Cd22 (CD22 antigen): Cd22<tm1Msn>/Cd22<tm1Msn> PMID:10209047
- Cd8b1 (CD8 subunit beta 1): Cd8b1<M1Btlr>/Cd8b1<M1Btlr>
- Cebpb (CCAAT/enhancer binding protein beta): Cebpb<tm1Vpo>/Cebpb<tm1Vpo> PMID:7744000
- Chrna4 (cholinergic receptor, nicotinic, alpha polypeptide 4): Chrna4<tm1Jpc>/Chrna4<tm1Jpc> PMID:15963492
- Chrnb2 (cholinergic receptor nicotinic beta 2 subunit): Chrnb2<tm1Jpc>/Chrnb2<tm1Jpc> PMID:15963492
- Clec4a2 (C-type lectin domain family 4, member a2): Clec4a2<tm1Yiw>/Clec4a2<tm1Yiw> PMID:18204462
- Coxfa4l3 (cytochrome c oxidase associated subunit FA4L3): AA467197<em1Nyam>/AA467197<em1Nyam> PMID:38296961
- Cxcr4 (C-X-C motif chemokine receptor 4): Cxcr4<tm1.1Bala>/Cxcr4<+> PMID:22438253
- Cybb (cytochrome b-245, beta polypeptide): Cybb<tm1Din>/Cybb<tm1Din> PMID:27096368
- Cyp19a1 (cytochrome P450, family 19, subfamily a, polypeptide 1): Cyp19a1<tm1Esi>/Cyp19a1<tm1Esi> PMID:15314222
- Def6 (differentially expressed in FDCP 6): Def6<Gt(OST307148)Lex>/Def6<Gt(OST307148)Lex> PMID:16470246
- Efs (embryonal Fyn-associated substrate): Efs<tm1Kale>/Efs<tm1Kale> PMID:16314525; Efs<tm1Kale>/Efs<+> PMID:16314525
- Fas (Fas cell surface death receptor): Fas<lpr-cg>/Fas<lpr-cg> PMID:2302830; Fas<tm1Osa>/Fas<tm1Osa> PMID:8700897; Fas<lpr>/Fas<lpr> PMID:309911; 2 more
- Fasl (Fas ligand): Fasl<tm1.1Lest>/Fasl<tm1.1Lest> PMID:14764677; Fasl<gld>/Fasl<gld>; Fasl<del1Hong>/Fasl<del1Hong> PMID:16935260; 2 more
- Fcgr1 (Fc receptor, IgG, high affinity I): Fcgr1<tm1Hoga>/Fcgr1<tm1Hoga> PMID:11911823
- Fcgr2b (Fc receptor, IgG, low affinity IIb): Fcgr2b<tm1Ttk>/Fcgr2b<tm1Ttk> PMID:8552190
- Fgl2 (fibrinogen-like protein 2): Fgl2<tm1Pam>/Fgl2<tm1Pam> PMID:18097026
- Flg (filaggrin): Flg<ft>/Flg<ft> PMID:19349982
- Foxp3 (forkhead box P3): Foxp3<sf>/Y PMID:2053595
- Gba1 (glucosylceramidase beta 1): Gba1<tm1Rlp>/Gba1<tm1Rlp> PMID:11994410
- Gm40600 (predicted gene, 40600): Gm40600<em1Cya>/Gm40600<em1Cya> PMID:33987830
- Gnai2 (G protein subunit alpha i2): Gnai2<tm1Lbi>/Gnai2<tm1Lbi> PMID:8613481; Gnai2<tm1Lbi>/Gnai2<tm1Lbi> PMID:7663509
- Grk6 (G protein-coupled receptor kinase 6): Grk6<tm1.1Mca>/Grk6<tm1.1Mca> PMID:23443560
- Hr (Hr, lysine demethylase and nuclear receptor corepressor): Hr<USP>/Hr<USP> PMID:7640630
- Hrh1 (histamine receptor H1): Hrh1<tm1Wtn>/Hrh1<tm1Wtn> PMID:16680192
- Ifih1 (interferon induced with helicase C domain 1): Ifih1<Rgsc422>/Ifih1<+> PMID:24530055
- Igh (immunoglobulin heavy chain complex): Igh<tm1Mnz>/Igh<tm1Mnz> PMID:11896394; Igh<tm2Mnz>/Igh<tm2Mnz> PMID:11896394
- Igh-8 (immunoglobulin heavy chain 8 (heavy chain of IgG3)): Igh-8<tm1Schr>/Igh-8<tm1Schr> PMID:11907102
- Igh-J (immunoglobulin heavy chain, joining region): Igh-J<tm1(VDJ-KL25)Zbz>/Igh-J<+> PMID:14569006; Igh-J<tm1.1Lave>/Igh-J<tm1.1Lave> PMID:20018688
- Igha (immunoglobulin heavy constant alpha): Igha<tm1Grh>/Igha<tm1Grh> PMID:10072491
- Ikzf1 (IKAROS family zinc finger 1): Ikzf1<m1Btlr>/Ikzf1<m1Btlr>
- Il10ra (interleukin 10 receptor, alpha): Il10ra<NZW>/Il10ra<+> PMID:16160826
- Il2 (interleukin 2): Il2<tm1Hor>/Il2<tm1Hor> PMID:7489743
- Il2ra (interleukin 2 receptor, alpha chain): Il2ra<tm1Dw>/Il2ra<tm1Dw> PMID:7584142
- Il4 (interleukin 4): Il4<tm1Kopf>/Il4<tm1Kopf> PMID:8384701
- Il4ra (interleukin 4 receptor, alpha): Il4ra<tm1Tch>/Il4ra<tm1Tch> PMID:14557412
- Il6st (interleukin 6 signal transducer): Il6st<tm1Wme>/Il6st<tm1Wme> PMID:9815272
- Itgb2 (integrin beta 2): Itgb2<tm2Bay>/Itgb2<tm2Bay> PMID:9653089
- Itgb3 (integrin beta 3): Itgb3<tm1Hyn>/Itgb3<tm1Hyn> PMID:16317099
- Lama2 (laminin, alpha 2): Lama2<dy>/Lama2<dy> PMID:12044978
- Lcp2 (lymphocyte cytosolic protein 2): Lcp2<twm>/Lcp2<twm>
- Lgals3 (lectin, galactose binding, soluble 3): Lgals3<tm1Ftl>/Lgals3<tm1Ftl> PMID:16723706
- Ly86 (lymphocyte antigen 86): Ly86<tm1Kmiy>/Ly86<tm1Kmiy> PMID:11861286
- Lyn (Lyn proto-oncogene, Src family tyrosine kinase): Lyn<tm1Sor>/Lyn<tm1Sor> PMID:11509585
- Man2a1 (mannosidase 2, alpha 1): Man2a1<tm1Jxm>/Man2a1<tm1Jxm> PMID:11158608
- Mavs (mitochondrial antiviral signaling protein): Mavs<tm1Aki>/Mavs<tm1Aki> PMID:20140199
- Mims2 (mitochondrial inner membrane scaffold 2): Fam210b<em1Cya>/Fam210b<em1Cya> PMID:39000360
- Mmp25 (matrix metallopeptidase 25): Mmp25<Gt(IST14198E10)Tigm>/Mmp25<Gt(IST14198E10)Tigm> PMID:27259858
- Nfe2l2 (nuclear factor, erythroid derived 2, like 2): Nfe2l2<tm1Mym>/Nfe2l2<tm1Mym> PMID:11576348
- Nfkbia (nuclear factor of kappa light polypeptide gene enhancer in B cells inhibitor, alpha): Nfkbia<tm1Fey>/Nfkbia<tm1Fey> PMID:11067893
- Niban3 (niban apoptosis regulator 3): Niban3<tm1Jyw>/Niban3<tm1Jyw> PMID:31412363
- Pigr (polymeric immunoglobulin receptor): Pigr<tm1Fejo>/Pigr<tm1Fejo> PMID:10510081; Pigr<tm1Rast>/Pigr<tm1Rast> PMID:12594279; Pigr<tm1Ohw>/Pigr<tm1Ohw> PMID:10553061
- Pik3c2a (phosphatidylinositol-4-phosphate 3-kinase catalytic subunit type 2 alpha): Pik3c2a<Gt(OST288105)Lex>/Pik3c2a<Gt(OST288105)Lex> PMID:20974805
- Pld4 (phospholipase D family member 4): Pld4<thss>/Pld4<thss> PMID:30679154
- Polb (polymerase (DNA directed), beta): Polb<tm1.1Jbsw>/Polb<tm1.1Jbsw> PMID:24388753; Polb<tm1.1Jbsw>/Polb<+> PMID:24388753
- Pparg (peroxisome proliferator activated receptor gamma): Pparg<tm1Tka>/Pparg<+> PMID:10549291
- Pstpip2 (proline-serine-threonine phosphatase-interacting protein 2): Pstpip2<Lupo>/Pstpip2<Lupo> PMID:16397132
- Ptpn6 (protein tyrosine phosphatase, non-receptor type 6): Ptpn6<me>/Ptpn6<me> PMID:1184950; Ptpn6<me-B2>/Ptpn6<me-B2> PMID:21435452
- Rasgrp1 (RAS guanyl releasing protein 1): Rasgrp1<lag>/Rasgrp1<lag> PMID:12932358
- Rassf5 (Ras association (RalGDS/AF-6) domain family member 5): Rassf5<tm1Kina>/Rassf5<tm1Kina> PMID:21194982
- Rc3h1 (RING CCCH (C3H) domains 1): Rc3h1<san>/Rc3h1<+> PMID:22700722
- Rubcn (RUN domain and cysteine-rich domain containing, Beclin 1-interacting protein): Rubcn<em1Dgre>/Rubcn<em1Dgre> PMID:27096368
- Scarf1 (scavenger receptor class F, member 1): Scarf1<tm1Tkms>/Scarf1<tm1Tkms> PMID:23892722
- Selp (selectin, platelet): Selp<tm1Bay>/Selp<tm1Bay> PMID:10453030
- Spta1 (spectrin alpha, erythrocytic 1): Spta1<sph-ha>/Spta1<sph-ha> PMID:8355480
- Stat1 (signal transducer and activator of transcription 1): Stat1<fae>/Stat1<fae>
- Stat6 (signal transducer and activator of transcription 6): Stat6<tm1Aki>/Stat6<tm1Aki> PMID:8602263
- Tbc1d10c (TBC1 domain family, member 10c): Tbc1d10c<tm1.2Psou>/Tbc1d10c<tm1.2Psou> PMID:23109291
- Tlr8 (toll-like receptor 8): Tlr8<tm1Vlcg>/Tlr8<tm1Vlcg> PMID:20811154
- Tnfsf13 (tumor necrosis factor (ligand) superfamily, member 13): Tnfsf13<tm1Geha>/Tnfsf13<tm1Geha> PMID:14988498
- Tnip1 (TNFAIP3 interacting protein 1): Tnip1<tm1.1Pcoh>/Tnip1<tm1.1Pcoh> PMID:21606507
- Traf3ip2 (TRAF3 interacting protein 2): Traf3ip2<tm1.1Lix>/Traf3ip2<tm1.1Lix> PMID:15485634; Traf3ip2<tm1.1Lix>/Traf3ip2<tm1.1Lix> PMID:22585710
- Trex1 (three prime repair exonuclease 1): Trex1<tm1Tld>/Trex1<tm1Tld> PMID:22284419; Trex1<tm1.1Fwpe>/Trex1<tm1.1Fwpe> PMID:25848017
- Zc3h12c (zinc finger CCCH type containing 12C): Zc3h12c<tm2d(EUCOMM)Hmgu>/Zc3h12c<tm2d(EUCOMM)Hmgu> PMID:31126966

Further genes annotated to more specific terms (117):
Abcb1a, Adcy9, Adgrg3, Ash1l, Avpr1a, Bank1, Bhlhe40, Birc3, Btla, Cabin1, Cacnb4, Ccr1, Ccr4, Ccr5, Ccr7, Cd1d1, Cd209b, Cd274, Cd28, Cd40, Cd69, Cd79a, Cd81, Cdkn1a, Ch25h,
Cmah, Crtc1, Cyld, Dlk1, Dok3, Dusp4, Efhd2, Esr1, Fcmr, Fcrla, Fcrlb, Fyn, Gabpb2, Gadd45a, Gapt, Gpr132, Gpr15lg, H2-Oa, Hsd17b11, Hsd17b14, Icos, Ifit2, Ifng, Ighg1, Ighg2c,
Ighm, Ikzf3, Il10, Il13, Il13ra1, Il13ra2, Il17f, Il2rb, Il6, Inpp5d, Jak1, Lat, Lax1, Lck, Lgals2, Lrrc8a, Map3k8, Map4k5, Mbl1, Mgat5b, Mir150, Myd88, Mysm1, Nfatc1, Nfatc2,
Nfkb1, Nfkb2, Nfkbie, Nipal3, Nlrp6, Nos2, Npy1r, Nudcd3, Pdcd1, Pdcd1lg2, Pip4k2c, Pkn1, Ppia, Prkcd, Ptpn22, Ptprc, Pycard, Rel, Retnla, Retnlb, Rgs13, Rnf128, Ro60, Samsn1, Sema4b,
Sh2b2, Sh2d1a, Tank, Tcirg1, Tcra, Timd4, Tmem234, Tnfrsf13b, Tnfrsf21, Tnfrsf9, Tnfsf10, Tyrobp, Unc93b1, Uxs1, Zap70, Zc3h12a, Zscan10

Phenotype: increased IgG level
greater than normal immunoglobulin class G level
Identifier: MP:0002493
Parent terms: is a increased immunoglobulin level; is a abnormal IgG level
Child terms with annotated genes: increased IgG1 level (83); increased IgG3 level (36); increased IgG2 level (96)
